long-chain fatty acyl-CoA binding
Homo sapiens, miEAA, miRPathDB GO Molecular function mature

microRNAs (3):
hsa-miR-30d-3p hsa-miR-30a-3p hsa-miR-30e-3p
